# Hyperestrogenism

Organism: Homo sapiens
Source: DisGeNET, all sources
Class: Disease or Syndrome

Score below 0.1, mostly text-mined (6):
- CYP19A1 (cytochrome P450 family 19 subfamily A member 1)
- ESR1 (estrogen receptor 1)
- ESR2 (estrogen receptor 2)
- GH1 (growth hormone 1)
- UCN (urocortin)
- ELAPOR1 (endosome-lysosome associated apoptosis and autophagy regulator 1)

UMLS: C0154209
